# vascular wound healing

Organism: Bos taurus
Source: Gene Ontology annotations
Aspect: biological process
Evidence codes: IEA electronic annotation

Blood vessel formation when new vessels emerge from the proliferation of pre-existing blood vessels and contribute to the series of events that restore integrity to damaged vasculature.

Genes annotated directly: involved in, IEA (6):
- ADIPOR2 (adiponectin receptor 2)
- CD34 (CD34 molecule)
- GATA2 (GATA binding protein 2)
- HPSE (heparanase)
- KDR (kinase insert domain receptor)
- MCAM (melanoma cell adhesion molecule)

Identifier: GO:0061042
Parent terms: is a angiogenesis involved in wound healing
